Organism: Homo sapiens
Source: Rat Genome Database disease ontology annotations
Evidence codes: EXP inferred from experiment; IAGP association of genotype and phenotype; IDA direct assay; ISO sequence orthology

Genes annotated directly (151):
- TSEN34: EXP from CTD PMID:18711368
- STX1B: IAGP from ClinVar PMID:25741868
- ALG1: IAGP from ClinVar PMID:17576681
- RNASEH1: IAGP from ClinVar PMID:25741868
- BICD2: IAGP from ClinVar PMID:25741868
- LIG3: IAGP from ClinVar PMID:25741868
- GNB2: IAGP from ClinVar PMID:25741868
- ATP7B: IAGP from ClinVar PMID:25741868
- ARID1B (AT-rich interaction domain 1B): IAGP from ClinVar; IAGP from ClinVar PMID:17576681; IAGP from ClinVar PMID:25674384
- GRIA3: IAGP from ClinVar PMID:20716669
- CHD4: IAGP from ClinVar PMID:25741868
- NF1: IAGP from ClinVar PMID:10678181; IAGP from ClinVar PMID:11292340
- SLC52A3 (solute carrier family 52 member 3): IAGP from ClinVar; IAGP from ClinVar PMID:21512156
- MORC2 (MORC family CW-type zinc finger 2): IAGP from ClinVar PMID:25741868
- SCN2A: IAGP from ClinVar PMID:25741868
- CAMK2B: IAGP from ClinVar PMID:25741868
- RECQL4: IAGP from ClinVar PMID:12734318
- CACNA1A (calcium voltage-gated channel subunit alpha1 A): IAGP from ClinVar PMID:18940563
- RPS6KA3: IAGP from ClinVar; IAGP from ClinVar PMID:11992250
- UGP2: IAGP from ClinVar PMID:25741868
- HTRA1: IAGP from ClinVar PMID:25741868
- GCH1: IAGP from ClinVar PMID:23660475
- HUWE1 (HECT, UBA and WWE domain containing E3 ubiquitin protein ligase 1): IAGP from ClinVar PMID:25741868
- AFG3L2: IAGP from ClinVar PMID:20725928
- PYROXD1: IAGP from ClinVar PMID:25741868
- GRIN1: IAGP from ClinVar PMID:25741868
- PCLO: IAGP from ClinVar PMID:25741868
- UBA2 (ubiquitin like modifier activating enzyme 2): IAGP from ClinVar PMID:25741868
- SPOP: IAGP from ClinVar PMID:25741868
- CUX1: IAGP from ClinVar PMID:25741868
- MT-ND4: IAGP from ClinVar PMID:14581685
- RP1: IAGP from ClinVar PMID:11527933
- POLG: IAGP from ClinVar PMID:11431686; IAGP from ClinVar PMID:11555352; IAGP from ClinVar PMID:12210792
- TSEN54: EXP from CTD PMID:18711368
- KCNQ2: IAGP from ClinVar PMID:12742592; IAGP from ClinVar PMID:28133863
- ITPR1: IAGP from ClinVar; IAGP from ClinVar PMID:12824425
- DLAT: IAGP from ClinVar PMID:25741868
- ATP6V0A1: IAGP from ClinVar PMID:25741868
- SQSTM1: IAGP from ClinVar PMID:17188686
- CACNA1D: IAGP from ClinVar PMID:25741868
- UCHL3: ISO PMID:11555633
- TRAPPC4: IAGP from ClinVar PMID:25741868
- VPS13A: IAGP from ClinVar PMID:25741868
- MYCN: IAGP from ClinVar PMID:25741868
- CC2D1A: IAGP from ClinVar PMID:25741868
- ACOX1: IAGP from ClinVar PMID:25741868
- AUTS2: IAGP from ClinVar PMID:25205402
- UNC13A: IAGP from ClinVar PMID:25741868
- ASXL1: IAGP from ClinVar PMID:25741868
- UCHL1: ISO PMID:11555633
- TBCK: IAGP from ClinVar PMID:16199547
- EEF1A2: IAGP from ClinVar PMID:25741868
- RNH1: IAGP from ClinVar PMID:25741868
- DYNC1H1: IAGP from ClinVar PMID:25741868
- SPTAN1: IAGP from ClinVar PMID:25741868
- NONO: IAGP from ClinVar PMID:25741868
- TAF1: IAGP from ClinVar PMID:25741868
- TK2: IAGP from ClinVar PMID:12682338
- SCN4A: IAGP from ClinVar PMID:15596759; IAGP from ClinVar PMID:25741868
- MAGEL2: IAGP from ClinVar PMID:25473036
- CLTC: IAGP from ClinVar PMID:25741868
- POLR3H: IAGP from ClinVar PMID:25741868
- LMNA: IAGP from ClinVar PMID:10080180
- BAP1: IAGP from ClinVar PMID:25741868
- SUCLA2: IAGP from ClinVar PMID:25741868
- EGFR: IAGP from ClinVar PMID:25741868
- BRAT1: IAGP from ClinVar PMID:22279524
- PTCH1: IAGP from ClinVar PMID:25637381
- CEP63 (centrosomal protein 63): IAGP from ClinVar PMID:25741868
- KANSL1: IAGP from ClinVar PMID:24056718
- GYS1: IAGP from ClinVar PMID:28492532
- MYORG: IAGP from ClinVar PMID:25741868
- AGTPBP1: IAGP from ClinVar PMID:25741868
- PLA2G6: IAGP from ClinVar PMID:19138334
- ACTA1 (actin alpha 1, skeletal muscle): IAGP from ClinVar PMID:10508519
- SPG7: IAGP from ClinVar PMID:25741868
- MACF1: IAGP from ClinVar; IAGP from ClinVar PMID:25741868
- TUBB4A: IAGP from ClinVar PMID:22791712; IAGP from ClinVar PMID:25741868
- PIGN: IAGP from ClinVar PMID:25741868
- COL7A1: IAGP from ClinVar PMID:12787275; IAGP from ClinVar PMID:15509587; IAGP from ClinVar PMID:16971478
- SAMD9: IAGP from ClinVar PMID:25741868
- PSEN1: IAGP from ClinVar PMID:24121961
- NARS2: IAGP from ClinVar PMID:25741868
- SLC6A1: IAGP from ClinVar PMID:25741868
- RET: IAGP from ClinVar PMID:24336963
- OCRL: IAGP from ClinVar PMID:25741868
- TSEN2: EXP from CTD PMID:18711368
- KCNQ3: IAGP from ClinVar PMID:28492532
- KCTD7 (potassium channel tetramerization domain containing 7): IAGP from ClinVar PMID:22606975; IAGP from ClinVar PMID:25741868
- MYH7: IAGP from ClinVar PMID:20474083
- KDM5A (lysine demethylase 5A): IAGP from ClinVar PMID:25741868
- DPAGT1: IAGP from ClinVar PMID:22742743
- CACNA1C: IAGP from ClinVar PMID:25741868
- POGZ: IAGP from ClinVar PMID:22542183
- WWOX (WW domain containing oxidoreductase): IAGP from ClinVar PMID:25741868
- MKS1: IAGP from ClinVar PMID:16415886
- MEGF10: EXP from CTD PMID:22101682; IAGP from ClinVar PMID:25741868
- MRE11: IAGP from ClinVar PMID:23080121
- ACTB: IAGP from ClinVar; IAGP from ClinVar PMID:12325076
- GFER: IAGP from ClinVar PMID:25741868
- ALDH18A1: IAGP from ClinVar PMID:21739576; IAGP from ClinVar PMID:25741868
- MYBPC3 (myosin binding protein C3): IAGP from ClinVar PMID:22958901
- MTOR: IAGP from ClinVar PMID:23636326
- SBDS: IAGP from ClinVar PMID:12496757
- SYT1: IAGP from ClinVar PMID:15456828
- MECP2: IAGP from ClinVar PMID:10508514
- CIT: IAGP from ClinVar PMID:25741868
- GNB1: IAGP from ClinVar PMID:19344873
- CPT2: IAGP from ClinVar PMID:10090476
- NSD1: IAGP from ClinVar; IAGP from ClinVar PMID:25741868
- FASN: IAGP from ClinVar PMID:25741868
- AMER1 (APC membrane recruitment protein 1): IAGP from ClinVar PMID:25741868
- CP: IAGP from ClinVar PMID:16629161
- CTNNA1: IAGP from ClinVar PMID:25741868
- GRID2: IAGP from ClinVar PMID:25741868
- CNTNAP1: IAGP from ClinVar PMID:25741868
- TRPA1 (transient receptor potential cation channel subfamily A member 1): treatment, IDA PMID:32064725
- OSGEP: IAGP from ClinVar PMID:25741868
- MVK: IAGP from ClinVar PMID:10369261
- ATP1A3: IAGP from ClinVar PMID:25741868; IAGP from ClinVar PMID:28492532
- FH: IAGP from ClinVar PMID:28492532
- POT1: IAGP from ClinVar PMID:24686849
- PIGO: IAGP from ClinVar PMID:22683086
- CSNK2A1: IAGP from ClinVar PMID:11574463
- MTFMT: IAGP from ClinVar PMID:21907147
- UBE3A: IAGP from ClinVar PMID:25212744
- RYR1: IAGP from ClinVar PMID:25741868
- AHDC1: IAGP from ClinVar PMID:25741868
- PIGQ (phosphatidylinositol glycan anchor biosynthesis class Q): IAGP from ClinVar PMID:16199547
- POLR3B: IAGP from ClinVar PMID:25339210
- POLR3A: IAGP from ClinVar PMID:25741868
- NIPBL: IAGP from ClinVar PMID:15146185
- MYO7A: IAGP from ClinVar PMID:25741868
- NEB: IAGP from ClinVar PMID:24033266; IAGP from ClinVar PMID:25741868
- FOXG1: IAGP from ClinVar PMID:1356269; IAGP from ClinVar PMID:19564653
- MT-ND5: IAGP from ClinVar PMID:18977334
- TRPV4: IAGP from ClinVar PMID:28492532
- PEX6 (peroxisomal biogenesis factor 6): IAGP from ClinVar PMID:15542397; IAGP from ClinVar PMID:28492532
- KCNV2: IAGP from ClinVar PMID:17896311
- RMND1 (required for meiotic nuclear division 1 homolog): IAGP from ClinVar PMID:28492532
- PHIP: IAGP from ClinVar; IAGP from ClinVar PMID:25741868
- KLHL7: IAGP from ClinVar PMID:25741868
- EBF3: IAGP from ClinVar PMID:25741868
- EPG5: IAGP from ClinVar PMID:25741868
- ATP13A2: IAGP from ClinVar; IAGP from ClinVar PMID:25741868
- EP300: IAGP from ClinVar PMID:25741868
- FRMPD4: IAGP from ClinVar PMID:25741868
- PLAA: IAGP from ClinVar PMID:16199547
- CFTR (CF transmembrane conductance regulator): IAGP from ClinVar PMID:10719683
- TSPEAR: IAGP from ClinVar PMID:24033266
- SOX11: IAGP from ClinVar PMID:25741868

Genes annotated directly: IAGP from ClinVar (31):
AARS2, ADNP, ASXL3, ATPAF2, CHD7, CHD8, COL4A1, CREBBP, CTCF, CUL4B, DDX3X, EIF2S3, EIF5A, FUS, GDI1, GYG2, KMT5B, LAMP2, NPR2, ORC3, PIK3CA, PMPCB, PRPS1, PUF60, RPH3A,
SCYL1, SIN3A, SLC30A9, SLC6A3, SMARCE1, TTN

Further genes annotated to more specific terms (144):
HDAC8, C3, HNRNPK, PURA, TAC1, GMPPA, SDHD, DEAF1, BUD13, SLC6A8, ZNF469, UPF3B, ANKRD11, AFF2, KMT2A, GUCY1A1, STXBP1, CITED2, NOTCH2, LAS1L, ARID1A, ZC4H2, PLA2G2A, SCN8A, RAD21,
CDKL2, DNM1L, SLC35A2, SH3BP4, BRPF1, ALPL, ERCC4, CENPC, SMARCA4, CCL26, TGDS, MBTPS2, DYRK1A, KCNA1, BRWD3, SLC12A2, HADHB, IL1RAPL1, KDM5B, CLCN4, FBN1, EFEMP1, CBL, RAC1, SHANK3,
CLDN5, DNAH11, FGD1, ZBTB18, SLC18A2, FRRS1L, PCGF2, EFTUD2, RFC1, ZBTB20, PMP22, HLA-DQA1, CHRNB2, TGFB2, NSD2, GRIN2A, NALCN, DNMT3A, TP63, GRIN2B, KRAS, MAPK8IP3, RAC3, GATAD2B, GCK,
CHAMP1, FOXP1, DNASE1L3, SLC16A2, YPEL3, MYO6, ALG8, NEXMIF, ABCC9, AP4S1, ACTL6A, TBCD, DSCAM, RBBP8, TCF4, TLR2, HCFC1, HIVEP2, SLC20A2, MYO15A, WDR81, SMC1A, PQBP1, SFTPC, COL1A2,
BRAF, PPRC1, CXCL8, PTPN11, DYNC2I1, DHX9, NOS1, MADD, LAMA1, PEPD, KCNH1, METTL23, PTGER2, ERF, SNAP25, PGAP3, PACS1, PPFIA3, VIPR1, MIPEP, RBBP5, HLA-DQB1, NPC1, SPTBN4, COL5A1,
NFASC, SPRY2, PTGS2, TUBA1A, COL1A1, KAT6A, ABAT, ATN1, MPO, NGLY1, CACNA1E, NMNAT1, OGT, AAAS, ABL1, WDR44, ARMC9, RAI1, KAT6B

Disease: Deglutition Disorders
Difficulty in SWALLOWING which may result from neuromuscular disorder or mechanical obstruction. Dysphagia is classified into two distinct types: oropharyngeal dysphagia due to malfunction of the PHARYNX and UPPER ESOPHAGEAL SPHINCTER; and esophageal dysphagia due to malfunction of the ESOPHAGUS.
Identifier: DOID:9000123
Synonyms: Deglutition Disorder; Dysphagia; Esophageal Dysphagia; Oropharyngeal Dysphagia; Swallowing Disorder; Swallowing Disorders
Parent terms: is a esophageal disease; is a Pharyngeal Diseases
Child terms with annotated genes: congenital myopathy 10A (1); dyskinesia of esophagus (192)
